Organism: Homo sapiens
Source: MSigDB 2026.2.Hs, GO biological process

Members (33):
- CHRNA1 (cholinergic receptor nicotinic alpha 1 subunit)
- CHRNA2 (cholinergic receptor nicotinic alpha 2 subunit)
- ADORA2A (adenosine A2a receptor)
- CHRNB3 (cholinergic receptor nicotinic beta 3 subunit)
- CHRNB2 (cholinergic receptor nicotinic beta 2 subunit)
- CHRNA6 (cholinergic receptor nicotinic alpha 6 subunit)
- ACHE (acetylcholinesterase (Yt blood group))
- CHRNB4 (cholinergic receptor nicotinic beta 4 subunit)
- NALCN (sodium leak channel, non-selective)
- CHRNB1 (cholinergic receptor nicotinic beta 1 subunit)
- APP (amyloid beta precursor protein)
- CHRNA4 (cholinergic receptor nicotinic alpha 4 subunit)
- TAC1 (tachykinin precursor 1)
- COLQ (collagen like tail subunit of asymmetric acetylcholinesterase)
- TACR2 (tachykinin receptor 2)
- CHRNA10 (cholinergic receptor nicotinic alpha 10 subunit)
- CHRND (cholinergic receptor nicotinic delta subunit)
- SLC5A7 (solute carrier family 5 member 7)
- RAPSN (receptor associated protein of the synapse)
- CHRNA9 (cholinergic receptor nicotinic alpha 9 subunit)
- SLC18A3 (solute carrier family 18 member A3)
- NQO1 (NAD(P)H quinone dehydrogenase 1)
- CHRNA7 (cholinergic receptor nicotinic alpha 7 subunit)
- APOE (apolipoprotein E)
- CHRNE (cholinergic receptor nicotinic epsilon subunit)
- CHRFAM7A (CHRNA7 (exons 5-10) and FAM7A (exons A-E) fusion)
- TACR1 (tachykinin receptor 1)
- ANXA9 (annexin A9)
- CHRNA3 (cholinergic receptor nicotinic alpha 3 subunit)
- CHRNA5 (cholinergic receptor nicotinic alpha 5 subunit)
- HSPG2 (heparan sulfate proteoglycan 2)
- RIC3 (RIC3 acetylcholine receptor chaperone)
- CHRNG (cholinergic receptor nicotinic gamma subunit)

Gene list: GOBP_SYNAPTIC_TRANSMISSION_CHOLINERGIC
synaptic transmission, cholinergic
Exact source: GO:0007271
